mucopolysaccharidosis IX
Homo sapiens, Alliance of Genome Resources disease annotations

A mucopolysaccharidosis characterized by a deficiency in hyaluronidase.

Identifier: DOID:0050809
Synonyms: DEFICIENCY OF HYALURONOGLUCOSAMINIDASE; hyaluronidase deficiency; MPS9; MPS IX; mucopolysaccharidosis type IX
Parent terms: is a mucopolysaccharidosis
Evidence codes: IAGP association of genotype and phenotype; IEA electronic annotation

Associated genes (1):
- HYAL1 (hyaluronidase 1): implicated via orthology, IEA based on Hyal1 (Mmu) | implicated, IAGP
